Organism: Homo sapiens
Source: Harmonizome dataset HuGE Navigator Gene-Phenotype Associations
Set type: phenotype
Association: gene-phenotype associations by automated GWAS curation
Measurement: genetic association by text-mining

Genes (14):
VKORC1, ACE, LRP1, COL3A1, MMP9, IL1B, TGFBR1, MTHFR, TGFBR2, AGTR1, FBN1, IL10, IL6, TNF

Set: Aortic Rupture
